metal resistance: decreased (arsenic(5+))
Saccharomyces cerevisiae S288C, Saccharomyces Genome Database phenotype annotations

Parent terms: is a metal resistance: decreased

Genes whose perturbation gives this phenotype (1):
- FPS1 (Fps1p): null, classical genetics PMID:20026328
